# response to virus (GO:0009615)

Organism: Mus musculus
Source: miEAA, GO Annotations indirect mature

microRNAs (115):
mmu-miR-105, mmu-miR-1192, mmu-miR-1199-5p, mmu-miR-124-3p, mmu-miR-125a-5p, mmu-miR-125b-2-3p, mmu-miR-125b-5p, mmu-miR-129-1-3p, mmu-miR-129-2-3p, mmu-miR-129-5p, mmu-miR-140-5p, mmu-miR-143-3p, mmu-miR-146a-5p, mmu-miR-146b-5p, mmu-miR-149-5p, mmu-miR-150-5p, mmu-miR-15a-5p, mmu-miR-17-5p, mmu-miR-181a-5p, mmu-miR-1896, mmu-miR-1897-3p, mmu-miR-1930-5p, mmu-miR-194-5p, mmu-miR-1942, mmu-miR-1946a,
mmu-miR-1946b, mmu-miR-1953, mmu-miR-1971, mmu-miR-1981-5p, mmu-miR-19a-3p, mmu-miR-1a-3p, mmu-miR-203-3p, mmu-miR-205-5p, mmu-miR-206-3p, mmu-miR-223-3p, mmu-miR-224-5p, mmu-miR-23a-3p, mmu-miR-23b-3p, mmu-miR-24-3p, mmu-miR-26a-5p, mmu-miR-291a-3p, mmu-miR-294-3p, mmu-miR-295-3p, mmu-miR-296-3p, mmu-miR-297b-3p, mmu-miR-298-5p, mmu-miR-302a-3p, mmu-miR-302b-3p, mmu-miR-302d-3p, mmu-miR-3058-5p,
mmu-miR-3064-5p, mmu-miR-3065-5p, mmu-miR-3082-5p, mmu-miR-3085-3p, mmu-miR-3086-3p, mmu-miR-30e-5p, mmu-miR-31-5p, mmu-miR-3108-5p, mmu-miR-3110-5p, mmu-miR-324-3p, mmu-miR-329-3p, mmu-miR-335-3p, mmu-miR-338-5p, mmu-miR-340-5p, mmu-miR-342-3p, mmu-miR-344d-3p, mmu-miR-344e-3p, mmu-miR-346-5p, mmu-miR-3473c, mmu-miR-3473d, mmu-miR-3474, mmu-miR-34b-5p, mmu-miR-351-5p, mmu-miR-3572-3p, mmu-miR-362-3p,
mmu-miR-362-5p, mmu-miR-376b-3p, mmu-miR-377-3p, mmu-miR-410-3p, mmu-miR-425-5p, mmu-miR-455-3p, mmu-miR-466a-3p, mmu-miR-466d-3p, mmu-miR-466d-5p, mmu-miR-466e-3p, mmu-miR-466f-3p, mmu-miR-466g, mmu-miR-466h-3p, mmu-miR-466i-3p, mmu-miR-466i-5p, mmu-miR-466k, mmu-miR-466l-5p, mmu-miR-466m-3p, mmu-miR-466o-3p, mmu-miR-466q, mmu-miR-467f, mmu-miR-467g, mmu-miR-489-3p, mmu-miR-495-3p, mmu-miR-5098,
mmu-miR-5101, mmu-miR-5113, mmu-miR-5116, mmu-miR-5125, mmu-miR-5127, mmu-miR-5128, mmu-miR-546, mmu-miR-654-3p, mmu-miR-669f-3p, mmu-miR-674-5p, mmu-miR-709, mmu-miR-712-5p, mmu-miR-758-3p, mmu-miR-871-5p, mmu-miR-873a-5p
